chromatin assembly
Homo sapiens, miEAA, miRPathDB GO Biological process mature

microRNAs (20):
- hsa-let-7a-2-3p
- hsa-let-7c-3p
- hsa-let-7g-3p
- hsa-miR-1276
- hsa-miR-138-5p
- hsa-miR-146a-3p
- hsa-miR-193b-3p
- hsa-miR-296-3p
- hsa-miR-34a-5p
- hsa-miR-3940-5p
- hsa-miR-4507
- hsa-miR-4766-5p
- hsa-miR-5693
- hsa-miR-615-3p
- hsa-miR-652-3p
- hsa-miR-6822-3p
- hsa-miR-6839-3p
- hsa-miR-760
- hsa-miR-8057
- hsa-miR-877-3p
